microRNA set: PCSK7
Species: Homo sapiens
Database: miEAA, NPInter precursor

microRNAs (1):
hsa-mir-30c-1
